Organism: Mus musculus
Source: Alliance of Genome Resources curated wild-type expression (part 4 of 6)
Aspect: anatomical structure

Genes expressed here, continued:
- Gga1: (TS28, knock-in reporter) PMID:24194600
- Ring1: (TS23, RNA in situ)
- Mtdh: (TS23, RNA in situ)
- Ptpn11: (TS28, RT-PCR)
- Eps8l1: (TS28, knock-in reporter) PMID:24194600
- Wnt4: (TS27, RNA in situ); (TS23, RNA in situ); 1 more
- Zfp830: (TS23, RNA in situ)
- Paf1: (TS23, RNA in situ)
- Mmp17 (matrix metallopeptidase 17): (TS28, RT-PCR); (TS28, knock-in reporter)
- F11r: (TS23, RNA in situ) PMID:21267068
- Dapk1: (TS28, western) PMID:11485996; (TS28, northern) PMID:11485996
- Plekha8: (TS28, knock-in reporter) PMID:24194600
- Sema4f: (TS23, RNA in situ)
- Gm20186: (TS22, RNA in situ) PMID:14681479
- Igf1r (insulin-like growth factor I receptor): (TS28, RT-PCR)
- Tnfrsf18: (TS23, RNA in situ)
- Map3k5: (TS22, RNA in situ) PMID:14681479; (TS23, RNA in situ) PMID:21267068
- Lamtor3: (TS23, RNA in situ)
- Gabra3: (TS28, RT-PCR)
- Emilin2: (TS28, RT-PCR) PMID:14996434
- Cfap68: (TS28, knock-in reporter) PMID:24194600
- Prelp: (TS28, knock-in reporter) PMID:24194600
- Brd4: (TS23, RNA in situ)
- Lrp5: (TS22, RNA in situ) PMID:17953485; (TS28, RT-PCR)
- Snx3: (TS28, knock-in reporter) PMID:24194600
- Scel (sciellin): (TS23, RNA in situ); (TS27, RNA in situ)
- Art1: (TS22, RNA in situ) PMID:14681479; (TS23, RNA in situ) PMID:21267068
- Tnks2 (tankyrase, TRF1-interacting ankyrin-related ADP-ribose polymerase 2): (TS28, knock-in reporter) PMID:24194600
- Cyp4f13: (TS22, RNA in situ) PMID:14681479
- Cfh: (TS23, RNA in situ) PMID:21267068
- Cited4: (TS23, RNA in situ); (TS28, knock-in reporter) PMID:24194600
- Palm3: (TS23, RNA in situ) PMID:21267068
- Gpr153: (TS23, RNA in situ) PMID:21267068
- Sumf1: (TS28, knock-in reporter) PMID:24194600
- Tmod3: (TS22, RNA in situ) PMID:14681479
- Tomm6: (TS23, RNA in situ); (TS28, knock-in reporter) PMID:24194600
- Ltn1: (TS23, RNA in situ)
- Ddr2: (TS23, RNA in situ)
- Son: (TS22, RNA in situ) PMID:12466854; (TS22, RNA in situ) PMID:14681479
- Ndrg1: (TS28, RT-PCR) PMID:25664690; (TS23, RNA in situ); 1 more
- Pou2af1: (TS28, RT-PCR); (TS23, RNA in situ)
- Ifit1: (TS22, RNA in situ) PMID:14681479
- H3f3b: (TS28, knock-in reporter) PMID:24194600
- Rxrb: (TS23, RNA in situ)
- Lepr: (TS28, RT-PCR)
- Ghitm: (TS22, RNA in situ) PMID:14681479
- Postn: (TS23, RNA in situ); (TS28, knock-in reporter) PMID:24194600
- Rasd1: (TS28, knock-in reporter) PMID:24194600
- Slc1a2: (TS28, RT-PCR)
- Ddit3: (TS28, knock-in reporter) PMID:24194600
- Rnf44: (TS23, RNA in situ)
- Higd2a: (TS28, knock-in reporter) PMID:24194600
- Zcchc14: (TS23, RNA in situ)
- Mdk: (TS26, immunohistochemistry) PMID:19303107; (TS26, RT-PCR) PMID:19303107; 1 more
- Stk11: (TS23, RNA in situ) PMID:10381580
- Psmc1 (protease (prosome, macropain) 26S subunit, ATPase 1): (TS28, RT-PCR)
- Tfb2m: (TS28, RT-PCR)
- Zfp445: (TS23, RNA in situ)
- Slc14a1: (TS27, RNA in situ); (TS23, RNA in situ)
- Adcyap1r1: (TS28, knock-in reporter) PMID:24194600
- Neo1: (TS24, RNA in situ) PMID:9441666; (TS22, RNA in situ) PMID:14681479
- Kpna4: (TS22, RNA in situ) PMID:14681479
- Kcnh1: (TS28, RT-PCR)
- Mir26b: (TS28, RT-PCR) PMID:30982661
- Trim26: (TS23, RNA in situ)
- Gad1: (TS28, RT-PCR)
- Plk4: (TS28, RT-PCR)
- Rgp1: (TS28, knock-in reporter) PMID:24194600
- Afdn: (TS23, RNA in situ)
- Alg11: (TS28, knock-in reporter) PMID:24194600
- Cdca5: (TS28, knock-in reporter) PMID:24194600
- Tmub2 (transmembrane and ubiquitin-like domain containing 2): (TS28, knock-in reporter) PMID:24194600
- Parn: (TS23, RNA in situ)
- Mef2b: (TS23, RNA in situ)
- Gpc4: (TS23, RNA in situ) PMID:21267068
- Csnk1e: (TS23, RNA in situ)
- Taf9 (TATA-box binding protein associated factor 9): (TS23, RNA in situ)
- Parg: (TS28, knock-in reporter) PMID:24194600
- Tmprss4: (TS23, RNA in situ)
- Alx4: (TS23, RNA in situ)
- Igbp1: (TS23, RNA in situ)
- Runx3: (TS23, RNA in situ)
- Psat1: (TS22, RNA in situ) PMID:14681479
- Crbn: (TS28, knock-in reporter) PMID:24194600
- Smarca4: (TS23, RNA in situ)
- Slc11a1: (TS28, RT-PCR)
- Batf: (TS23, RNA in situ)
- Rtkn: (TS28, RT-PCR)
- Spdef: (TS23, RNA in situ); (TS22, RNA in situ) PMID:14681479
- Adcy5 (adenylate cyclase 5): (TS22, RNA in situ) PMID:14681479
- Ptpn3: (TS23, RNA in situ) PMID:21267068
- Bbx: (TS23, RNA in situ)
- Rpusd4: (TS28, RNA in situ)
- Copg1: (TS22, RNA in situ) PMID:14681479
- Stambp: (TS23, RNA in situ)
- Eef1a1: (TS28, RT-PCR)
- Gtf3c1: (TS23, RNA in situ)
- Dnajc21: (TS23, RNA in situ)
- Id1: (TS23, RNA in situ); (TS28, RT-PCR)
- Trim12c: (TS23, RNA in situ)
- Jrk: (TS23, RNA in situ)
- Pou3f3: (TS23, RNA in situ)
- Dusp16: (TS28, RT-PCR) PMID:27914912; (TS22, RNA in situ) PMID:14681479
- Edn1: (TS28, RT-PCR)
- Ptges: (TS22, RNA in situ) PMID:14681479; (TS23, RNA in situ) PMID:21267068
- Cdca7: (TS22, RNA in situ) PMID:14681479
- Trim37: (TS23, RNA in situ)
- Kif2c: (TS28, knock-in reporter) PMID:24194600; (TS23, RNA in situ) PMID:21267068
- Pdlim4: (TS23, RNA in situ)
- Map4k2: (TS23, RNA in situ); (TS28, RT-PCR)
- Tmem14a: (TS28, knock-in reporter) PMID:24194600
- Drd3: (TS28, RT-PCR)
- Mterf3: (TS23, RNA in situ)
- Tlk1: (TS28, knock-in reporter) PMID:24194600
- Mtmr2: (TS28, knock-in reporter); (TS28, RT-PCR)
- Gnb5: (TS23, RNA in situ)
- Suclg2: (TS22, RNA in situ) PMID:14681479
- Atf6b: (TS28, knock-in reporter) PMID:24194600
- Ndrg2: (TS22, RNA in situ) PMID:14681479; (TS23, RNA in situ)
- Acap1: (TS28, knock-in reporter) PMID:24194600
- Prepl: (TS23, RNA in situ) PMID:21267068
- Steap3: (TS28, knock-in reporter) PMID:24194600
- Ano1: (TS22, RNA in situ) PMID:14681479; (TS23, RNA in situ)
- Sox9: (TS28, RT-PCR); (TS26, immunohistochemistry) PMID:21512138; 1 more
- Dkk3: (TS22, RNA in situ) PMID:14681479
- Nek7 (NIMA (never in mitosis gene a)-related expressed kinase 7): (TS28, knock-in reporter) PMID:24194600; (TS22, RNA in situ) PMID:14681479
- Mag: (TS28, RT-PCR)
- Satb2: (TS23, RNA in situ)
- Cbr3: (TS22, RNA in situ) PMID:12466854
- Mpzl2: (TS27, RNA in situ); (TS23, RNA in situ)
- Pxn: (TS23, RNA in situ)
- Ercc6: (TS23, RNA in situ)
- Aimp1: (TS22, RNA in situ) PMID:10878614
- Hoxd11: (TS23, RNA in situ); (TS22, RNA in situ)
- Tmem106b: (TS28, knock-in reporter) PMID:24194600
- Btn1a1: (TS23, RNA in situ)
- Map2k6: (TS28, RT-PCR)
- Sh3bgr: (TS22, RNA in situ) PMID:12466854; (TS22, RNA in situ) PMID:14681479
- Notch3: (TS22, RNA in situ) PMID:14681479; (TS28, RT-PCR); 1 more
- Neurod1: (TS23, RNA in situ)
- Hbp1: (TS23, RNA in situ)
- Igf2r: (TS28, RT-PCR)
- Rxfp2: (TS28, RT-PCR) PMID:15256493
- Ubr2: (TS28, knock-in reporter) PMID:24194600
- Cacnb3: (TS28, RT-PCR)
- R3hdm1: (TS28, knock-in reporter) PMID:24194600
- Itih5: (TS23, RNA in situ) PMID:21267068
- Tab2: (TS22, RNA in situ) PMID:14681479
- Klf16: (TS23, RNA in situ); (TS24, RNA in situ) PMID:11744383
- Tcf4: (TS22, RNA in situ) PMID:14681479
- St6gal2 (beta galactoside alpha 2,6 sialyltransferase 2): (TS23, RNA in situ)
- Glul: (TS22, RNA in situ) PMID:14681479
- Lbx2: (TS23, RNA in situ)
- Phf20: (TS23, RNA in situ)
- Trim2: (TS23, RNA in situ); (TS23, RNA in situ) PMID:21267068
- Tcf7: (TS23, RNA in situ); (TS22, RNA in situ) PMID:14681479
- Gpt (glutamic pyruvic transaminase, soluble): (TS28, knock-in reporter) PMID:24194600
- Zfp322a: (TS23, RNA in situ)
- Popdc2: (TS28, RT-PCR) PMID:18189275
- Mt1: (TS23, RNA in situ) PMID:21267068; (TS28, RT-PCR) PMID:27914912
- Klf13: (TS24, RNA in situ) PMID:11335124
- Zfp647 (zinc finger protein 647): (TS23, RNA in situ)
- Sod1: (TS22, RNA in situ) PMID:14681479
- Stat5a: (TS22, RNA in situ) PMID:14681479; (TS28, RT-PCR); 2 more
- Eno3: (TS28, RT-PCR)
- Cnot6: (TS22, RNA in situ) PMID:14681479; (TS28, western) PMID:21741365
- Ptcd3: (TS28, knock-in reporter) PMID:24194600
- Pkia (protein kinase inhibitor, alpha): (TS22, RNA in situ) PMID:14681479
- Neurog1: (TS23, RNA in situ); (TS22, RNA in situ) PMID:14681479; 1 more
- Elof1: (TS28, knock-in reporter) PMID:24194600
- E2f2: (TS23, RNA in situ)
- Gpr65 (G-protein coupled receptor 65): (TS28, RT-PCR)
- Scd2: (TS22, RNA in situ) PMID:14681479
- Irf6: (TS23, RNA in situ); (TS23, RNA in situ) PMID:21267068
- Pepd (peptidase D): (TS28, RT-PCR)
- Psen1: (TS23, RNA in situ) PMID:21267068; (TS28, knock-in reporter) PMID:24194600; 1 more
- Chrd: (TS22, RNA in situ) PMID:14681479
- Rrs1: (TS23, RNA in situ) PMID:21267068
- Nr1h2: (TS23, RNA in situ)
- Rnf145: (TS23, RNA in situ)
- Ghrl: (TS22, RNA in situ) PMID:14681479
- Akap10: (TS23, RNA in situ)
- Acta2: (TS28, RT-PCR) PMID:25145936; (TS26, western) PMID:29932067; 5 more
- Dnajc2: (TS28, RT-PCR)
- Pdk3: (TS22, RNA in situ) PMID:14681479
- Chrm2: (TS23, RNA in situ) PMID:21267068
- Ccnd1: (TS28, RT-PCR)
- Zbtb1: (TS23, RNA in situ)
- Dnaja4: (TS28, knock-in reporter) PMID:24194600
- Prdm15: (TS23, RNA in situ)
- Rnh1: (TS23, RNA in situ) PMID:21267068
- Cic: (TS23, RNA in situ)
- Lhx9: (TS23, RNA in situ)
- Lrrn2: (TS23, RNA in situ) PMID:21267068
- Atp6v1g1: (TS22, RNA in situ) PMID:14681479
- Pgam2: (TS22, RNA in situ) PMID:14681479
- Nub1: (TS28, knock-in reporter) PMID:24194600
- Chrna2: (TS28, RT-PCR)
- Coro1a: (TS28, knock-in reporter) PMID:24194600
- Trim60 (tripartite motif-containing 60): (TS23, RNA in situ)
- Hic2: (TS23, RNA in situ)
- Aatf: (TS23, RNA in situ)
- Psmf1: (TS28, knock-in reporter) PMID:24194600
- Itga2: (TS28, RT-PCR)
- Zfp788: (TS22, RNA in situ) PMID:14681479
- Pisd: (TS22, RNA in situ) PMID:14681479
- Zfp719: (TS23, RNA in situ)
- Rpn2: (TS22, RNA in situ) PMID:14681479
- Ncoa7: (TS28, knock-in reporter) PMID:24194600
- Tfap2c: (TS23, RNA in situ)
- Aco2: (TS22, RNA in situ) PMID:14681479
- Cdh8: (TS22, RNA in situ) PMID:17953485; (TS22, RNA in situ) PMID:14681479
- Ces2g (carboxylesterase 2G): (TS22, RNA in situ) PMID:14681479
- Oprl1: (TS28, RT-PCR)
- Cep126: (TS28, knock-in reporter) PMID:24194600
- Csf1r: (TS23, RNA in situ); (TS28, RT-PCR) PMID:20504948
- Tcea1: (TS23, RNA in situ)
- Cdh12: (TS23, RNA in situ) PMID:21267068
- Mbd1: (TS23, RNA in situ)
- Gstm1: (TS22, RNA in situ) PMID:14681479
- Smad2: (TS23, RNA in situ)
- Rfc1: (TS28, knock-in reporter) PMID:24194600
- Cebpg (CCAAT/enhancer binding protein gamma): (TS23, RNA in situ)
- Clca3a2: (TS23, RNA in situ) PMID:21267068
- Mims2: (TS28, knock-in reporter) PMID:24194600
- Aktip: (TS23, RNA in situ) PMID:21267068
- Mmp14: (TS22, RNA in situ) PMID:9325265
- Klhl12: (TS23, RNA in situ)
- Kdf1: (TS23, RNA in situ) PMID:21267068
- Supt3: (TS23, RNA in situ)
- Mbd6: (TS28, knock-in reporter) PMID:24194600
- Dcps: (TS28, knock-in reporter) PMID:24194600
- Rnmt: (TS28, knock-in reporter) PMID:24194600
- Tlx1: (TS23, RNA in situ)
- Trim14 (tripartite motif-containing 14): (TS23, RNA in situ)
- Atrx: (TS23, RNA in situ)
- Zdhhc6: (TS23, RNA in situ)
- Zkscan16: (TS23, RNA in situ)
- Agpat5: (TS23, RNA in situ) PMID:21267068; (TS22, RNA in situ) PMID:14681479
- Ehbp1l1: (TS23, RNA in situ)
- Faf1: (TS28, RT-PCR)
- Aldoa: (TS22, RNA in situ) PMID:14681479
- Nr5a2: (TS23, RNA in situ)
- Fmo5: (TS22, RT-PCR) PMID:19494835; (TS24, RT-PCR) PMID:19494835; 1 more
- Dhcr7: (TS23, RNA in situ)
- Zfp688: (TS23, RNA in situ)
- Lhx6 (LIM homeobox protein 6): (TS23, RNA in situ); (TS22, RNA in situ) PMID:14681479
- Mthfd2: (TS22, RNA in situ) PMID:14681479
- Prkaca: (TS28, RT-PCR)
- Calm4: (TS24, immunohistochemistry) PMID:15922673
- Avpr1b: (TS28, RT-PCR)
- Sox4: (TS28, RT-PCR)
- Ywhaq: (TS28, RT-PCR)
- Pcyox1: (TS22, RNA in situ) PMID:14681479
- Notch1: (TS28, RT-PCR)
- Sema3b: (TS23, RNA in situ)
- Kifc1: (TS22, RNA in situ) PMID:14681479
- Slc45a3: (TS28, knock-in reporter) PMID:24194600
- Htr5a: (TS28, RT-PCR)
- Homer1: (TS22, RNA in situ) PMID:14681479
- Adipor1: (TS23, RNA in situ); (TS28, RT-PCR)
- Tbx4: (TS28, knock-in reporter) PMID:24194600; (TS23, RNA in situ)
- D17H6S56E-5: (TS23, RNA in situ)
- Ubp1: (TS23, RNA in situ)
- Entpd4: (TS22, RNA in situ) PMID:14681479
- Trappc2: (TS28, knock-in reporter) PMID:24194600
- Rap2b: (TS28, knock-in reporter) PMID:24194600
- Mcrs1: (TS28, knock-in reporter) PMID:24194600
- Mir205hg: (TS28, RT-PCR) PMID:30982661
- Trit1: (TS28, knock-in reporter) PMID:24194600; (TS22, RNA in situ) PMID:14681479
- Dsg2: (TS23, RNA in situ) PMID:21267068; (TS23, RNA in situ)
- Galnt17: (TS28, knock-in reporter) PMID:24194600; (TS22, RNA in situ) PMID:14681479
- Cnot8: (TS28, western) PMID:21741365; (TS23, RNA in situ)
- Mafg: (TS23, RNA in situ)
- Csrp2: (TS23, RNA in situ) PMID:21267068; (TS23, RNA in situ)
- Cd248: (TS28, knock-in reporter) PMID:24194600
- Zfp426: (TS23, RNA in situ)
- Bdnf: (TS22, RNA in situ) PMID:14681479; (TS22, RNA in situ) PMID:17953485
- Pnrc1: (TS22, RNA in situ) PMID:14681479
- Pgrmc1: (TS23, RNA in situ); (TS22, RNA in situ) PMID:14681479
- Zfp3: (TS23, RNA in situ)
- Fam20a: (TS28, knock-in reporter) PMID:24194600
- Col6a1: (TS22, RNA in situ) PMID:14681479
- Myh10: (TS26, western) PMID:33424621; (TS28, western) PMID:14594953; 1 more
- Gsto1: (TS23, RNA in situ)
- Cblc: (TS23, RNA in situ) PMID:21267068
- Pdzrn3: (TS23, RNA in situ)
- Zfp583 (zinc finger protein 583): (TS23, RNA in situ)
- Erbb2: (TS23, RNA in situ) PMID:21267068; (TS28, RT-PCR)
- Cdc42: (TS28, RT-PCR)
- Slit2 (slit guidance ligand 2): (TS22, RNA in situ) PMID:14681479; (TS26, RT-PCR) PMID:19303107
- Runx1t1: (TS22, RNA in situ) PMID:14681479
- Ank1: (TS28, RT-PCR) PMID:20142475
- Pla2g12a: (TS22, RNA in situ) PMID:14681479
- Asf1b (anti-silencing function 1B histone chaperone): (TS23, RNA in situ)
- Pygb: (TS22, RNA in situ) PMID:14681479
- Rab43: (TS28, knock-in reporter) PMID:24194600
- S1pr2: (TS23, RNA in situ) PMID:21267068
- Birc6: (TS23, RNA in situ)
- Cdh5: (TS22, RNA in situ) PMID:14681479
- Pigs: (TS22, RNA in situ) PMID:14681479
- Zfp110: (TS23, RNA in situ)
- Zhx3: (TS28, knock-in reporter) PMID:24194600; (TS23, RNA in situ)
- Stx18: (TS28, knock-in reporter) PMID:24194600
- Cacna1h: (TS23, RNA in situ) PMID:12060068
- Zfp106: (TS23, RNA in situ); (TS28, RT-PCR) PMID:27418600
- Mapkapk2: (TS28, RT-PCR); (TS28, knock-in reporter)
- Tst: (TS23, RNA in situ); (TS28, knock-in reporter) PMID:24194600
- Clcc1: (TS28, knock-in reporter) PMID:24194600
- Pcgf1 (polycomb group ring finger 1): (TS23, RNA in situ); (TS28, knock-in reporter) PMID:24194600
- Lmo4: (TS23, RNA in situ)
- Twsg1: (TS28, RT-PCR)
- Lamc1: (TS22, RNA in situ) PMID:14681479
- Smarca2: (TS23, RNA in situ)
- Nipal3: (TS23, RNA in situ) PMID:21267068
- Brms1 (breast cancer metastasis-suppressor 1): (TS28, knock-in reporter) PMID:24194600
- Uqcr11: (TS22, RNA in situ) PMID:14681479
- Cdc14a: (TS28, knock-in reporter) PMID:24194600
- Crls1 (cardiolipin synthase 1): (TS22, RNA in situ) PMID:14681479
- Dytn: (TS28, RT-PCR) PMID:17233888
- Dmrta2: (TS22, RT-PCR) PMID:12609607; (TS22, RNA in situ) PMID:14681479
- Smc1a: (TS22, RNA in situ) PMID:14681479
- Zfp180: (TS23, RNA in situ)
- Nkx1-2: (TS23, RNA in situ)
- Tspan7: (TS23, RNA in situ) PMID:21267068
- Brpf1: (TS23, RNA in situ); (TS25, knock-in reporter) PMID:24646517
- Ing5: (TS23, RNA in situ)
- Fgf7: (TS24, RNA in situ) PMID:8186145
- Bacc1: (TS28, knock-in reporter) PMID:24194600
- Gla: (TS28, RT-PCR)
- Nmnat1: (TS26, RT-PCR) PMID:23082226
- Per1 (period circadian clock 1): (TS23, RNA in situ)
- Cfap410: (TS22, RNA in situ) PMID:12466854
- Adamts1: (TS22, RNA in situ) PMID:14681479
- Taf7: (TS23, RNA in situ)
- Cyp1b1 (cytochrome P450, family 1, subfamily b, polypeptide 1): (TS22, RNA in situ) PMID:14681479
- Dmtf1: (TS23, RNA in situ)
- Rlim: (TS23, RNA in situ)
- Fxyd3 (FXYD domain-containing ion transport regulator 3): (TS23, RNA in situ) PMID:21267068
- Efemp1: (TS28, knock-in reporter) PMID:24194600
- Zfhx4: (TS23, RNA in situ)
- Tert: (TS23, RNA in situ)
- Septin7: (TS22, RNA in situ) PMID:14681479
- Rfx7: (TS22, RNA in situ) PMID:14681479
- Rnf10: (TS28, knock-in reporter) PMID:24194600
- Dpf2: (TS22, RNA in situ) PMID:14681479; (TS23, RNA in situ)
- Prrx1: (TS22, RNA in situ) PMID:14681479
- Cxxc4: (TS23, RNA in situ) PMID:21267068
- Aadac: (TS22, RNA in situ) PMID:14681479
- Abtb3: (TS23, RNA in situ)
- Celf1: (TS22, RT-PCR) PMID:27512039
- Foxp1: (TS28, knock-in reporter) PMID:24194600
- Kdm5a (lysine demethylase 5A): (TS23, RNA in situ)
- Xk: (TS28, knock-in reporter) PMID:24194600
- Slc25a3: (TS22, RNA in situ) PMID:14681479; (TS28, RT-PCR) PMID:25313962; 2 more
- Eed: (TS23, RNA in situ)
- Kbtbd8: (TS23, RNA in situ)
- Btbd3: (TS28, knock-in reporter) PMID:24194600
- Bmp5: (TS24, RNA in situ) PMID:7958439
- Prkcq (protein kinase C, theta): (TS28, RT-PCR); (TS28, knock-in reporter) PMID:24194600
- Brd1: (TS23, RNA in situ)
- Bcl3: (TS23, RNA in situ)
- Grhl1 (grainyhead like transcription factor 1): (TS24, RNA in situ) PMID:16831572; (TS23, RNA in situ) PMID:16831572; 2 more
- Papss2 (3'-phosphoadenosine 5'-phosphosulfate synthase 2): (TS22, RNA in situ) PMID:14681479
- Ifng: (TS28, knock-in reporter) PMID:24194600
- Hadh: (TS22, RNA in situ) PMID:14681479; (TS28, RT-PCR)
- Zfp142: (TS23, RNA in situ)
- Galk2: (TS22, RNA in situ) PMID:14681479
- Il17re: (TS26, RNA in situ); (TS22, RNA in situ)
- Lipg: (TS22, RNA in situ) PMID:14681479
- Flrt3: (TS23, RNA in situ) PMID:21267068
- Cntn3: (TS22, RNA in situ) PMID:14681479
- Lsamp: (TS22, RNA in situ) PMID:14681479
- Vps26c (VPS26 endosomal protein sorting factor C): (TS22, RNA in situ) PMID:12466854; (TS22, RNA in situ) PMID:14681479
- Bmp4: (TS22, RNA in situ) PMID:7589793; (TS22, RNA in situ) PMID:14681479
- Chst8: (TS23, RNA in situ) PMID:21267068
- Dnajc14: (TS28, knock-in reporter) PMID:24194600
- Dtx3: (TS23, RNA in situ)
- Dnmt1: (TS23, RNA in situ); (TS22, RNA in situ); 1 more
- Cox5b-ps: (TS22, RNA in situ) PMID:14681479
- Nfib: (TS23, RNA in situ)
- Kidins220: (TS28, RT-PCR) PMID:26083449
- Arnt2: (TS25, RNA in situ) PMID:12502753; (TS26, RT-PCR) PMID:19303107; 2 more
- Cyp2u1: (TS28, knock-in reporter) PMID:24194600
- Zfp626: (TS23, RNA in situ)
- Ccn4: (TS23, RNA in situ)
- Trim44: (TS23, RNA in situ)
- Dact1: (TS28, RT-PCR) PMID:24681206
- Ric8a: (TS28, knock-in reporter) PMID:24194600
- Baz2a: (TS23, RNA in situ)
- Kdelr1: (TS23, RNA in situ)
- Mboat1: (TS22, RNA in situ) PMID:14681479
- Rint1: (TS28, knock-in reporter) PMID:24194600
- Mapk1: (TS22, RNA in situ) PMID:14681479; (TS28, RT-PCR)
- Cyb5d1: (TS28, knock-in reporter) PMID:24194600
- Trpm5: (TS23, RNA in situ)
- Zfyve9: (TS23, RNA in situ)
- Ganab: (TS22, RNA in situ) PMID:14681479
- Smtnl1 (smoothelin-like 1): (TS28, western) PMID:18310078
- Rbpms: (TS28, RT-PCR) PMID:40602408
- Plcb4: (TS28, knock-in reporter) PMID:24194600; (TS22, RNA in situ) PMID:14681479
- Pla2g4e: (TS22, RNA in situ) PMID:14681479
- P2rx1: (TS27, RNA in situ); (TS23, RNA in situ)
- Zeb2: (TS23, RNA in situ) PMID:21267068; (TS22, RNA in situ) PMID:14681479
- Zbtb3: (TS23, RNA in situ)
- Cyren: (TS28, knock-in reporter) PMID:24194600
- Rnf11: (TS23, RNA in situ); (TS22, RNA in situ) PMID:14681479
- Ilrun: (TS28, knock-in reporter) PMID:24194600
- Asb2: (TS23, RNA in situ) PMID:21267068
- Abcg2: (TS28, knock-in reporter) PMID:24194600
- Hoxd12: (TS23, RNA in situ)
- Ferd3l (Fer3 like bHLH transcription factor): (TS23, RNA in situ)
- Pvalb: (TS28, RT-PCR)
- Hnf4g (hepatocyte nuclear factor 4, gamma): (TS23, RNA in situ)
- Sptlc3: (TS23, RNA in situ) PMID:21267068; (TS22, RNA in situ) PMID:14681479
- Ada: (TS28, RT-PCR)
- Spatc1l: (TS22, RNA in situ) PMID:12466854
- Noazfp: (TS23, RNA in situ)
- Plod1: (TS22, RNA in situ) PMID:14681479
- Tiprl: (TS28, knock-in reporter) PMID:24194600
- Exosc8: (TS28, knock-in reporter) PMID:24194600
- Adora1: (TS28, RT-PCR)
- Smurf1: (TS23, RNA in situ)
- Calca: (TS26, immunohistochemistry); (TS26, immunohistochemistry) PMID:16142452
- Zfp810: (TS23, RNA in situ)
- Myl4: (TS28, RT-PCR)
- Zfp592: (TS23, RNA in situ)
- Elk4: (TS23, RNA in situ)
- Stac: (TS28, RT-PCR) PMID:23818578
- Obox1: (TS23, RNA in situ)
- Nkx3-1: (TS28, northern) PMID:9142502
- Ssr3: (TS23, RNA in situ)
- Zfp961: (TS28, knock-in reporter) PMID:24194600
- Pcgf6: (TS23, RNA in situ)
- Rapgef1: (TS28, knock-in reporter) PMID:24194600
- Zfp677 (zinc finger protein 677): (TS23, RNA in situ)
- Kmt5b: (TS23, RNA in situ)
- Galk1: (TS22, RNA in situ) PMID:14681479
- Pon2: (TS28, RT-PCR)
- Eri3: (TS28, knock-in reporter) PMID:24194600
- Fndc3b: (TS28, knock-in reporter) PMID:24194600
- Fzd2: (TS28, knock-in reporter) PMID:24194600
- Myt1l: (TS23, RNA in situ)
- Zfp422: (TS23, RNA in situ)
- Gtpbp10: (TS28, knock-in reporter) PMID:24194600
- Gpld1: (TS22, RNA in situ) PMID:14681479; (TS28, knock-in reporter) PMID:24194600
- Sst: (TS23, RNA in situ); (TS28, knock-in reporter) PMID:24194600
- Frem1: (TS28, RT-PCR) PMID:17462874
- Nsf: (TS28, knock-in reporter) PMID:24194600; (TS22, RNA in situ) PMID:14681479
- Dpm3 (dolichyl-phosphate mannosyltransferase polypeptide 3): (TS28, knock-in reporter) PMID:24194600
- Thap7: (TS23, RNA in situ)
- Pycr1: (TS22, RNA in situ) PMID:14681479
- Ppp1r26: (TS28, knock-in reporter) PMID:24194600
- Fermt3: (TS28, RT-PCR) PMID:16876785; (TS28, northern) PMID:16876785; 1 more
- Fam72a: (TS28, knock-in reporter) PMID:24194600
- Nkx2-6: (TS23, RNA in situ)
- Ift74: (TS28, knock-in reporter) PMID:24194600
- Celsr2: (TS28, RT-PCR); (TS28, knock-in reporter)
- Thbs3: (TS23, RNA in situ)
- Tbxa2r: (TS28, RT-PCR)
- Slc6a12: (TS28, RT-PCR)
- Cd2: (TS28, RT-PCR)
- Smc2: (TS28, RT-PCR); (TS22, RNA in situ) PMID:14681479
- Riok2: (TS28, knock-in reporter) PMID:24194600
- Anapc11 (anaphase promoting complex subunit 11): (TS23, RNA in situ)
- Fli1: (TS22, RNA in situ) PMID:12466854; (TS23, RNA in situ)
- Eva1c: (TS22, RNA in situ) PMID:12466854
- Isl1: (TS22, RNA in situ) PMID:14681479; (TS23, RNA in situ)
- Chtf18: (TS28, knock-in reporter) PMID:24194600
- Ndufs1: (TS28, knock-in reporter) PMID:24194600; (TS22, RNA in situ) PMID:14681479
- Zbtb22: (TS23, RNA in situ)
- Npsr1: (TS28, knock-in reporter) PMID:24194600
- Efna5: (TS22, RNA in situ) PMID:14681479
- Krt18: (TS25, immunohistochemistry) PMID:16973199; (TS23, immunohistochemistry) PMID:16973199; 1 more
- St14: (TS28, RT-PCR) PMID:20152175; (TS23, RNA in situ) PMID:21267068
- Fosb: (TS23, RNA in situ); (TS28, knock-in reporter) PMID:24194600
- Ints10 (integrator complex subunit 10): (TS28, knock-in reporter) PMID:24194600
- Vamp8: (TS28, knock-in reporter) PMID:24194600
- Grk5: (TS28, knock-in reporter) PMID:24194600; (TS28, knock-in reporter); 1 more
- Hes6: (TS22, RNA in situ) PMID:14681479
- Cxcl12: (TS28, RT-PCR); (TS24, immunohistochemistry) PMID:18648536; 3 more
- BC061237: (TS23, RNA in situ) PMID:21267068
- Hopx: (TS23, RNA in situ)
- Gmpr: (TS22, RNA in situ) PMID:14681479
- Adam19: (TS23, RNA in situ) PMID:21267068
- Zfp51: (TS23, RNA in situ)
- Ptprm: (TS22, RNA in situ) PMID:14681479
- Hccs: (TS28, RT-PCR)
- Nr2f2: (TS22, RNA in situ) PMID:14681479; (TS23, RNA in situ)
- Tlr2: (TS28, RT-PCR)
- Cd47: (TS28, RT-PCR)
- Jun: (TS22, RNA in situ) PMID:14681479; (TS28, RT-PCR); 1 more
- Kdelr3: (TS23, RNA in situ) PMID:21267068
- Zmynd19: (TS23, RNA in situ)
- Klf3: (TS28, RT-PCR); (TS23, RNA in situ)
- Lgals3 (lectin, galactose binding, soluble 3): (TS22, RNA in situ) PMID:17203242; (TS22, RNA in situ) PMID:7655085
- Ttc36 (tetratricopeptide repeat domain 36): (TS28, RT-PCR) PMID:27826126
- Farsb: (TS22, RNA in situ) PMID:14681479
- Pip4k2a: (TS22, RNA in situ) PMID:14681479
- Cd53: (TS28, RT-PCR)
- Itgb1 (integrin beta 1 (fibronectin receptor beta)): (TS23, RNA in situ) PMID:21267068; (TS28, RT-PCR)
- Rxrg: (TS23, RNA in situ)
- Tle5: (TS22, RNA in situ) PMID:14681479
- Zeb1: (TS23, RNA in situ)
- Spi1: (TS22, RNA in situ) PMID:14681479
- Rpsa: (TS28, RT-PCR); (TS23, RNA in situ)
- Fbxl22: (TS28, knock-in reporter) PMID:24194600; (TS23, RNA in situ) PMID:21267068
- Sox14: (TS28, RT-PCR); (TS23, RNA in situ)
- Ppt1: (TS22, RNA in situ) PMID:14681479
- Zfp213: (TS23, RNA in situ)
- Naip5 (NLR family, apoptosis inhibitory protein 5): (TS23, RNA in situ)
- Cgref1: (TS23, RNA in situ)
- Amd1 (S-adenosylmethionine decarboxylase 1): (TS22, RNA in situ) PMID:14681479
- Igkc: (TS28, RT-PCR)
- Foxd3: (TS23, RNA in situ); (TS22, RNA in situ) PMID:14681479
- Rabl2: (TS28, knock-in reporter) PMID:24194600
- Skint2: (TS28, RT-PCR) PMID:18408721
- Ralgps2: (TS23, RNA in situ) PMID:21267068
- Sertad2: (TS23, RNA in situ)
- Psme1: (TS28, knock-in reporter) PMID:24194600
- Cs: (TS22, RNA in situ) PMID:14681479
- Ephb2: (TS22, RNA in situ) PMID:14681479
- S100a6: (TS26, RNA in situ); (TS28, knock-in reporter) PMID:24194600; 1 more
- Exoc6 (exocyst complex component 6): (TS23, RNA in situ) PMID:21267068
- Fgf1: (TS22, RNA in situ) PMID:14681479
- Nop14: (TS23, RNA in situ) PMID:21267068
- Zfp318: (TS23, RNA in situ)
- Lrrcc1: (TS28, knock-in reporter) PMID:24194600
- Akr1a1: (TS22, RNA in situ) PMID:14681479
- Kdm4b: (TS23, RNA in situ)
- Akap9: (TS28, RT-PCR) PMID:36627242
- Gcnt1: (TS22, RNA in situ) PMID:14681479
- Zmynd8: (TS23, RNA in situ)
- Clgn: (TS28, RT-PCR)
- U2af2: (TS23, RNA in situ) PMID:21267068
- Zbtb11: (TS23, RNA in situ)
- Oprd1: (TS28, RT-PCR)
- Zkscan6: (TS23, RNA in situ)
- Bola1: (TS28, knock-in reporter) PMID:24194600
- Rcor2: (TS23, RNA in situ)
- Ssc5d: (TS28, RT-PCR) PMID:21217009
- Hhex: (TS23, RNA in situ)
- Ldha: (TS22, RNA in situ) PMID:14681479
- Rnf144b: (TS27, RNA in situ); (TS23, RNA in situ); 1 more
- Macrod2: (TS26, RT-PCR) PMID:17586838; (TS28, RT-PCR) PMID:30619475; 1 more
- Omp (olfactory marker protein): (TS28, RT-PCR)
- Tcea3: (TS23, RNA in situ)
- Tox3: (TS23, RNA in situ)
- Aldh3b2: (TS22, RNA in situ) PMID:14681479
- Ctla2a: (TS23, RNA in situ) PMID:21267068
- Nr4a1 (nuclear receptor subfamily 4, group A, member 1): (TS23, RNA in situ)
- Lats2: (TS28, RT-PCR); (TS28, knock-in reporter)
- Hoxd9: (TS28, RT-PCR)
- Bax: (TS28, RT-PCR)
- Zbed4: (TS28, knock-in reporter) PMID:24194600
- Klhl26: (TS23, RNA in situ)
- Prss8: (TS28, knock-in reporter) PMID:24194600; (TS28, RT-PCR) PMID:20152175
- Npr3: (TS28, knock-in reporter) PMID:24194600
- Zbtb9 (zinc finger and BTB domain containing 9): (TS23, RNA in situ)
- Cpt1a: (TS22, RNA in situ) PMID:14681479; (TS23, RNA in situ) PMID:21267068
- Yy1: (TS23, RNA in situ)
- Npr2: (TS22, RNA in situ) PMID:14681479
- Kifc5b: (TS22, RNA in situ) PMID:14681479
- Fpgs: (TS28, RT-PCR)
- Pgcka1: (TS27, RNA in situ); (TS23, RNA in situ) PMID:21267068
- Pelo: (TS23, RNA in situ)
- Slc40a1: (TS28, RT-PCR); (TS23, RNA in situ) PMID:21267068; 1 more
- Zfhx3: (TS23, RNA in situ)
- Htra4: (TS28, RT-PCR) PMID:26353049
- Nif3l1: (TS23, RNA in situ)
- Gpx6: (TS22, RNA in situ) PMID:14681479
- Entpd3: (TS22, RNA in situ) PMID:14681479
- Dhh: (TS28, RT-PCR)
- Dido1: (TS23, RNA in situ)
- Mefv: (TS23, RNA in situ)
- Ttr: (TS23, RNA in situ); (TS27, RNA in situ)
- Ms4a6b: (TS23, RNA in situ)
- Brdt: (TS23, RNA in situ)
- Pias1: (TS23, RNA in situ)
- Ap2m1: (TS22, RNA in situ) PMID:14681479
- Dcaf17: (TS23, RNA in situ) PMID:21267068

Structure: bladder
The bladder (BL) (TS:22-TS:28) is comprised of urothelium of bladder (subdivided into layers and cell types), lamina propria of bladder (subdivided into layers), detrusor muscle of bladder and surrounded by an outer layer of bladder (subdivided into serosa of bladder or adventitia of bladder). Also includes vasculature of bladder and nerve of bladder. Derived from primitive bladder (TS:19-21). Bladder is also subdivided into regions; bladder fundus and bladder neck (subdivided into bladder trigone and ventral bladder neck). Part of the urogenital sinus and part of the urinary system.
Identifier: EMAPA:18321
Parent terms: part of urinary system; part of urogenital sinus; part of lower urinary tract
Child terms with annotated genes: urothelium of bladder (369); detrusor muscle of bladder (160); vasculature of bladder (48); lamina propria of bladder (136); nerve of bladder (15); bladder fundus (269); bladder wall (48); bladder mucosa (10); outer layer of bladder (79); bladder neck (197)
